Organism: Homo sapiens
Source: Harmonizome dataset NURSA Protein Complexes
Set type: protein complex
Association: protein-protein complex associations by identification of protein in complex recovered using IP-MS
Measurement: protein complex by immuno-precipitation followed by mass spectrometry

Genes (131):
DLST, TOP2A, EPRS1, ZDBF2, DDB1, HNRNPM, HNRNPH1, TUBA1C, LARS2, VIM, CLCF1, MTA2, PTBP1, ILF2, POLDIP3, EEF1A2, TUBA3E, ELOVL6, CEP41, TNPO2, RPL7, NUCLEOLIN, RPS4X, ARFGAP2, HSPA1A,
RUVBL1, MYO6, HSP90AB1, EIF4A1, TSR1, ACTB, USF3, TMPO, WWC2, GTF2I, DNAH5, ARHGEF2, TUBB, SIPA1L1, NAB2, SHROOM3, TUBB2A, CCT2, LMNA, RBM25, PPP2R3C, DNM1L, DDX41, DOCK2, HDLBP,
PLEC, EEF1A1, RPS8, TRA2A, TUBB6, PPP2CA, ACTBL2, SYMPK, LAMB2, CYP2W1, AHCTF1, HSPA2, PARP1, HSPA5, NAB1, RPRD2, ZC3H6, GAPDH, SIPA1, FEN1, PPP2R1A, DSG1, CEP350, TRIM21, PCBP1,
EEF1G, KIAA1958, CEP43, HNRNPK, RIPOR3, MRPS34, UBC, SYNE2, UBN2, GDPD1, CCT3, NDRG1, FHL3, ANLN, HSPB1, NEB, PRAMEF25, RBM39, HSPA8, RBBP4, PRDX6, CKAP5, PRPF19, HDAC1, NPM1,
RAP1GAP, TMEM131L, LOC100289290, PDS5A, GLYR1, DNAI1, RUVBL2, HSPD1, SEPTIN9, MATR3, EXOSC4, UBQLN1, DDX39A, DDX3Y, XRCC6, DDX5, H2BC13, TUBB4B, MAGED2, ASAP2, HSPA6, HNRNPU, SORBS3, RPS6KA2, XIAP,
CAVIN1, DNAH11, SORT1, MAD1L1, SERPINA12, MAP4K4

Gene list: BL8149 (SIPA1)
